Cell type: Fascia cell, Skin
Species: Mus musculus
Database: CellMarker 2.0
Papers: Lef19 expression in fibroblasts maintains developmental potential in adult skin to regenerate wounds. eLife 2020 (PMID 32990218)
Tissue: Skin
Condition: normal

Marker genes (3):
- Gpx3 (glutathione peroxidase 3): experiment (PMID 32990218)
- Mest (mesoderm specific transcript): experiment (PMID 32990218)
- Plac8 (placenta-specific 8): experiment (PMID 32990218)
